NEU3
Homo sapiens, miEAA, miRTarBase mature

microRNAs (12):
- hsa-miR-1245b-5p
- hsa-let-7a-5p
- hsa-miR-2861
- hsa-miR-1303
- hsa-miR-4719
- hsa-miR-580-5p
- hsa-miR-1229-3p
- hsa-miR-1295b-3p
- hsa-miR-3142
- hsa-miR-4731-3p
- hsa-miR-4801
- hsa-miR-6830-5p
